# optic pit

Organism: Mus musculus
Source: Alliance of Genome Resources curated wild-type expression
Aspect: anatomical structure

Genes expressed here (20):
- Aldh1a2 (aldehyde dehydrogenase family 1, subfamily A2): (TS13, RNA in situ) PMID:9106168; (TS13, RNA in situ) PMID:10837133; 2 more
- Dach1 (dachshund family transcription factor 1): (TS13, RNA in situ) PMID:9915577
- Ephb2 (Eph receptor B2): (TS13, RNA in situ) PMID:7947319
- Fgf15 (fibroblast growth factor 15): (TS13, RNA in situ) PMID:15081372
- Gbx1 (gastrulation brain homeobox 1): (TS13, RNA in situ) PMID:14745958
- Gpx4 (glutathione peroxidase 4): (TS13, RNA in situ) PMID:16458079
- Hes6 (hairy and enhancer of split 6): (TS13, RNA in situ) PMID:10851137
- Mef2a (myocyte enhancer factor 2A): (TS13, immunohistochemistry) PMID:8817457
- Necab2 (N-terminal EF-hand calcium binding protein 2): (TS13, RNA in situ) PMID:11641222
- Otx2 (orthodenticle homeobox 2): (TS13, RNA in situ) PMID:15759271
- Pax2 (paired box 2): (TS13, immunohistochemistry) PMID:1457381
- Rax (retina and anterior neural fold homeobox): (TS13, RNA in situ) PMID:9096350; (TS14, RNA in situ) PMID:9177348
- Sfrp1 (secreted frizzled-related protein 1): (TS13, knock-in reporter) PMID:18371946
- Shisa2 (shisa family member 2): (TS13, RNA in situ) PMID:16773659
- Shroom3 (shroom family member 3): (TS13, knock-in reporter) PMID:10589677
- Six3 (sine oculis-related homeobox 3): (TS13, RNA in situ) PMID:21219900
- Six6 (sine oculis-related homeobox 6): (TS13, RNA in situ) PMID:10381579
- Tbx20 (T-box 20): (TS13, RNA in situ) PMID:10940636
- Vax2 (ventral anterior homeobox 2): (TS14, RNA in situ) PMID:9817915
- Zbtb16 (zinc finger and BTB domain containing 16): (TS13, RNA in situ) PMID:7892256; (TS14, RNA in situ) PMID:7892256

Further genes annotated to more specific terms (2):
Bmp7, Pax6

Identifier: EMAPA:16325
Parent terms: part of eye
Child terms with annotated genes: optic pit neural ectoderm (3)
